# immunodeficiency 23

Organism: Homo sapiens
Source: GenCC gene-disease validity submissions

Genes (1):
- PGM3 (phosphoglucomutase 3): definitive (autosomal recessive, ClinGen) PMID:17548465 PMID:24589341; strong (autosomal recessive, Labcorp Genetics (formerly Invitae)) PMID:17548465 PMID:24589341; supportive (autosomal recessive, Orphanet) PMID:24589341 PMID:24931394; definitive (autosomal recessive, G2P) PMID:24589341 PMID:24931394; 1 more

Identifier: MONDO:0014353
